membrane repolarization
Xenopus laevis, Gene Ontology annotations

The process in which ions are transported across a membrane such that the membrane potential changes in the repolarizing direction, toward the steady state potential. For example, the repolarization during an action potential is from a positive membrane potential towards a negative resting potential.

Identifier: GO:0086009
Parent terms: is a regulation of membrane potential
Aspect: biological process
Evidence codes: IDA direct assay; ISS sequence or structural similarity

Genes annotated directly (3):
- atp1a1.L (ATPase Na+/K+ transporting subunit alpha 1 L homeolog): acts upstream of or within, IDA PMID:19542013
- atp1b1.S (ATPase Na+/K+ transporting subunit beta 1 S homeolog): acts upstream of or within, IDA PMID:19542013
- kcnq1.L (potassium channel, voltage gated KQT-like subfamily Q, member 1 L homeolog): acts upstream of or within, ISS
